# Tubulin/FtsZ, GTPase domain

Organism: Homo sapiens
Source: Enrichr library InterPro Domains 2019
Set type: genes whose proteins contain a domain or belong to a family
Resource: https://www.ebi.ac.uk/interpro/

Genes (23):
TUBA1A, TUBA1B, TUBA1C, TUBA3C, TUBA3D, TUBA3E, TUBA4A, TUBA4B, TUBA8, TUBAL3, TUBB, TUBB1, TUBB2A, TUBB2B, TUBB3, TUBB4A, TUBB4B, TUBB6, TUBB8, TUBD1, TUBE1, TUBG1, TUBG2
